Gene list: Mab-21 domain
Species: Homo sapiens
Database: Harmonizome dataset InterPro Predicted Protein Domain Annotations
Link: https://www.ebi.ac.uk/interpro/entry/IPR024810
Set type: protein domain
Association: protein-protein domain associations by sequence similarity to domain signatures
Measurement: association by computational motif search

Genes (12):
CGAS, ITPRIP, ITPRIPL1, ITPRIPL2, MAB21L1, MAB21L2, MAB21L3, MAB21L4, MB21D2, MIEF1, MIEF2, TMEM102
